# centronuclear myopathy 6 with fiber-type disproportion

Organism: Mus musculus
Source: Alliance of Genome Resources disease annotations
Evidence codes: IEA electronic annotation

An autosomal recessive centronuclear myopathy that is characterized by onset in infancy or early childhood of slowly progressive centronuclear myopathy that has material basis in homozygous or compound heterozygous mutation in the ZAK gene on 2q31.1.

Associated genes (1):
- Map3k20 (mitogen-activated protein kinase kinase kinase 20): implicated via orthology, IEA based on MAP3K20 (Hsa)

Identifier: DOID:0111221
Synonyms: CNM6
Parent terms: is a autosomal recessive centronuclear myopathy
